G protein-coupled receptor 3 (GPR3)
Therapeutic Target Database, literature-reported target

Gene: GPR3
Synonyms: G-protein coupled receptor 3; ACCA orphan receptor; ACCA
Function: Orphan receptor with constitutive G(s) signaling activity that activate cyclic AMP. Has a potential role in modulating a number of brain functions, including behavioral responses to stress (By similarity), amyloid-beta peptide generation in neurons and neurite outgrowth (By similarity). Maintains also meiotic arrest in oocytes (By similarity).

Drugs by highest clinical status
Investigative: diphenyleneiodonium chloride (agonist)
